# HMGA1 (high mobility group AT-hook 1)

Organism: Homo sapiens
Source: DoRothEA, low-confidence levels D and E
Confidence scale: A (highest, curated) to E (lowest, predicted from motifs or co-expression)

Confidence D, negative mode of regulation (3):
- BRCA1 (BRCA1 DNA repair associated)
- CDH1 (cadherin 1)
- XPA (XPA, DNA damage recognition and repair factor)

Confidence D, positive mode of regulation (16):
CXCL1 INSR IL2RA KL IL1B TP53 POU1F1 SP1 FGL1 CRYAB PTGS2 TWIST1 CD44 RAG2 SLC2A3 CDC25A
